# SLC2A4

Organism: Homo sapiens
Source: Harmonizome dataset Pathway Commons Protein-Protein Interactions
Set type: interacting protein
Association: protein-protein associations from low-throughput or high-throughput protein-protein interaction data
Measurement: association by data aggregation

solute carrier family 2 (facilitated glucose transporter), member 4. This gene is a member of the solute carrier family 2 (facilitated glucose transporter) family and encodes a protein that functions as an insulin-regulated facilitative glucose transporter. In the absence of insulin, this integral membrane protein is sequestered within the cells of muscle and adipose tissue. Within minutes of insulin stimulation, the protein moves to the cell surface and begins to transport glucose across the cell membrane. Mutations in this gene have been associated with noninsulin-dependent diabetes mellitus (NIDDM). [provided by RefSeq, Jul 2008] (NCBI Entrez Gene Database, 6517)

Genes (65):
ACOX1, TRIP10, MVP, IDH1, HADH, LNPEP, ARF6, RAB7A, YWHAH, FAR1, SERPINH1, P3H4, UBE2N, ARFIP1, HK2, SFN, CFL1, CTSD, CRNKL1, ASIP, SRFBP1, P3H1, GAPDH, CALM1, YWHAE,
MAX, ACTN4, DLD, YWHAZ, PDIA6, PRKCI, RHOQ, FKBP10, ARF3, SGK1, NSF, GNL3L, CCDC116, SDF2L1, ARF5, YWHAB, UBC, UBE2I, PRKAR1A, TBC1D4, PSMD7, EHD2, MYC, PRKCZ, STX4,
STXBP4, AKT2, UBA52, MAP1S, ESYT2, HSP90AA1, KLHL41, YWHAG, ACTN1, BSG, STRN3, IDH2, DAXX, SORT1, YWHAQ

Link: http://www.ncbi.nlm.nih.gov/gene/6517
